Organism: Homo sapiens
Source: Harmonizome dataset GeneRIF Biological Term Annotations
Set type: biological term
Association: gene-biological term associations from literature-supported statements describing functions of genes
Measurement: association by literature curation

Genes (19):
MUC16, SPINK1, IL6, CLDN5, ADRA2A, EGFR, HLA-DRB1, XRCC5, PRKDC, IL10, PGF, F5, PCSK1, F2, OR7D4, XRCC6, LYN, RASSF5, PAX4

Gene set: p0008
